Set: MP_ABNORMAL_SUPERIOR_VAGUS_GANGLION_MORPHOLOGY
Species: Mus musculus
Database: MSigDB 2026.2.Mm, Mammalian Phenotype Ontology
Description: any structural anomaly of the upper ganglion of the vagus nerve located at the jugular foramen
Exact source: MP:0001101

Members (19):
- Bfsp1 (beaded filament structural protein 1, in lens-CP94)
- Dnm2 (dynamin 2)
- Cst3 (cystatin C)
- Med1 (mediator complex subunit 1)
- Polb (polymerase (DNA directed), beta)
- Cdk6 (cyclin dependent kinase 6)
- Sun1 (Sad1 and UNC84 domain containing 1)
- 2210408I21Rik (RIKEN cDNA 2210408I21 gene)
- B9d2 (B9 protein domain 2)
- Neurog1 (neurogenin 1)
- Nrg1 (neuregulin 1)
- Panx2 (pannexin 2)
- Casr (calcium-sensing receptor)
- Hoxa1 (homeobox A1)
- B2m (beta-2 microglobulin)
- Erbb2 (erb-b2 receptor tyrosine kinase 2)
- Lypd6 (LY6/PLAUR domain containing 6)
- Clca1 (chloride channel accessory 1)
- Mecom (MDS1 and EVI1 complex locus)
